Organism: Rattus norvegicus
Source: Gene Ontology annotations
Aspect: molecular function
Evidence codes: EXP inferred from experiment; IBA biological aspect of ancestor; IDA direct assay; IEA electronic annotation; IMP mutant phenotype; ISO sequence orthology; ISS sequence or structural similarity; TAS traceable author statement

Genes annotated directly (3):
- Nos2: enables, IDA PMID:11788371; TAS PMID:12048156; IDA PMID:16172396; TAS PMID:9851365; 4 more
- Nos3: enables, IDA PMID:12388111; IMP PMID:12388111; IEA; ISS; 2 more
- Nos1: enables, TAS PMID:12526033; IDA PMID:1383204; IDA PMID:14966111; EXP PMID:15548660; 9 more

GO term: nitric-oxide synthase activity
Catalysis of the reaction: L-arginine + n NADPH + n H+ + m O2 = citrulline + nitric oxide + n NADP+.
Identifier: GO:0004517
Synonyms: nitric oxide synthase activity
Parent terms: is a oxidoreductase activity, acting on paired donors, with incorporation or reduction of molecular oxygen, NAD(P)H as one donor, and incorporation of one atom of oxygen
